MP_ABNORMAL_MAMMARY_GLAND_PHYSIOLOGY
Mus musculus, MSigDB 2026.2.Mm, Mammalian Phenotype Ontology

any functional anomaly of the compound, alveolar and apocrine milk-secreting gland that lies within the breast

Exact source: MP:0001881

Members (82):
- Elf5 (E74-like factor 5)
- Hoxc6 (homeobox C6)
- Dgat1 (diacylglycerol O-acyltransferase 1)
- Neat1 (nuclear paraspeckle assembly transcript 1 (non-protein coding))
- Lao1 (L-amino acid oxidase 1)
- Mir31 (microRNA 31)
- Ddr1 (discoidin domain receptor family, member 1)
- Oas2 (2'-5' oligoadenylate synthetase 2)
- Id2 (inhibitor of DNA binding 2)
- Mrtfa (myocardin related transcription factor A)
- Bsx (brain specific homeobox)
- Mir193b (microRNA 193b)
- Egfr (epidermal growth factor receptor)
- Oxtr (oxytocin receptor)
- Ptprf (protein tyrosine phosphatase receptor type F)
- Ccne1 (cyclin E1)
- Xiap (X-linked inhibitor of apoptosis)
- Oxt (oxytocin)
- Csn3 (casein kappa)
- Brca1 (breast cancer 1, early onset)
- G0s2 (G0/G1 switch gene 2)
- Tnfrsf11a (tumor necrosis factor receptor superfamily, member 11a, NFKB activator)
- Hr (Hr, lysine demethylase and nuclear receptor corepressor)
- Med1 (mediator complex subunit 1)
- Ghrhr (growth hormone releasing hormone receptor)
- Sprn (shadow of prion protein)
- Foxa1 (forkhead box A1)
- Plg (plasminogen)
- Gal (galanin and GMAP prepropeptide)
- Pygo2 (pygopus 2)
- Pgr (progesterone receptor)
- Cebpd (CCAAT/enhancer binding protein delta)
- B4galt1 (UDP-Gal:betaGlcNAc beta 1,4- galactosyltransferase, polypeptide 1)
- Vgf (VGF nerve growth factor inducible)
- Stat5b (signal transducer and activator of transcription 5B)
- Igfbp7 (insulin-like growth factor binding protein 7)
- Ccnd1 (cyclin D1)
- Agap2 (ArfGAP with GTPase domain, ankyrin repeat and PH domain 2)
- Lpo (lactoperoxidase)
- Stat5a (signal transducer and activator of transcription 5A)
- Zfp157 (zinc finger protein 157)
- Xdh (xanthine dehydrogenase)
- Atp7b (ATPase, copper transporting, beta polypeptide)
- Gusb (glucuronidase, beta)
- Nme1 (NME/NM23 nucleoside diphosphate kinase 1)
- Rb1 (RB transcriptional corepressor 1)
- Slc6a3 (solute carrier family 6 (neurotransmitter transporter, dopamine), member 3)
- Plgrkt (plasminogen receptor, C-terminal lysine transmembrane protein)
- Cav1 (caveolin 1, caveolae protein)
- Gja1 (gap junction protein, alpha 1)
- Slc30a2 (solute carrier family 30 (zinc transporter), member 2)
- Cebpb (CCAAT/enhancer binding protein beta)
- Areg (amphiregulin)
- Nos2 (nitric oxide synthase 2, inducible)
- Lif (leukemia inhibitory factor)
- Pxmp2 (peroxisomal membrane protein 2)
- Inhbb (inhibin beta-B)
- Btn1a1 (butyrophilin, subfamily 1, member A1)
- Neurl1a (neuralized E3 ubiquitin protein ligase 1A)
- Csn1s1 (casein alpha s1)
- Gt(ROSA)26Sor (gene trap ROSA 26, Philippe Soriano)
- Chuk (conserved helix-loop-helix ubiquitous kinase)
- Prlr (prolactin receptor)
- Skil (SKI-like proto-oncogene)
- Gpat4 (glycerol-3-phosphate acyltransferase 4)
- Kalrn (kalirin, RhoGEF kinase)
- Sirt1 (sirtuin 1)
- Tnfsf11 (tumor necrosis factor (ligand) superfamily, member 11)
- Rxfp1 (relaxin/insulin-like family peptide receptor 1)
- Lepr (leptin receptor)
- Timp3 (tissue inhibitor of metalloproteinase 3)
- Csf1 (colony stimulating factor 1 (macrophage))
- Afap1 (actin filament associated protein 1)
- Mfge8 (milk fat globule EGF and factor V/VIII domain containing)
- Erbb3 (erb-b2 receptor tyrosine kinase 3)
- Slc30a4 (solute carrier family 30 (zinc transporter), member 4)
- Bhlha15 (basic helix-loop-helix family, member a15)
- Foxb1 (forkhead box B1)
- Thrsp (thyroid hormone responsive)
- Stat6 (signal transducer and activator of transcription 6)
- Cuzd1 (CUB and zona pellucida-like domains 1)
- Robo1 (roundabout guidance receptor 1)
